Structure: outflow tract mesenchyme
Species: Mus musculus
Database: Alliance of Genome Resources curated wild-type expression
Identifier: EMAPA:16349
Parent terms: is a cardiovascular system mesenchyme; part of outflow tract
Aspect: anatomical structure

Genes expressed here (10):
- Tgfbi (transforming growth factor, beta induced): (TS16, RNA in situ) PMID:15907457
- Crabp1 (cellular retinoic acid binding protein I): (TS16, immunohistochemistry) PMID:21409183
- Crabp2 (cellular retinoic acid binding protein II): (TS16, immunohistochemistry) PMID:21409183
- Sumo1 (small ubiquitin-like modifier 1): (TS15, immunohistochemistry) PMID:21931855
- Nkx2-5 (NK2 homeobox 5): (TS15, immunohistochemistry) PMID:22826212; (TS15, immunohistochemistry) PMID:21931855
- Sumo2 (small ubiquitin-like modifier 2): (TS15, immunohistochemistry) PMID:21931855
- Tgfb1 (transforming growth factor, beta 1): (TS15, immunohistochemistry) PMID:7485998
- Fn1 (fibronectin 1): (TS15, RNA in situ) PMID:20807571
- Ltbp1 (latent transforming growth factor beta binding protein 1): (TS13, immunohistochemistry) PMID:9931372; (TS15, immunohistochemistry) PMID:9931372
- Acta2 (actin alpha 2, smooth muscle, aorta): (TS16, immunohistochemistry) PMID:11066038
